# Hematopoietic Stem Cell Bone Mouse

Organism: Mus musculus
Source: Enrichr library CellMarker 2024
Set type: marker genes of a cell type
Resource: http://bio-bigdata.hrbmu.edu.cn/CellMarker/

Genes (14):
- Cavin1 (caveolae associated 1)
- Egr1 (early growth response 1)
- Epas1 (endothelial PAS domain protein 1)
- Fosb (Fos B proto-oncogene, AP-1 transcription factor subunit)
- Gata2 (GATA binding protein 2)
- Ikzf2 (IKAROS family zinc finger 2)
- Mecom (MDS1 and EVI1 complex locus)
- Meis1 (Meis homeobox 1)
- Mpl (Mpl proto-oncogene, thrombopoietin receptor)
- Pbx1 (pre B cell leukemia homeobox 1)
- Pigr (polymeric immunoglobulin receptor)
- Satb1 (special AT-rich sequence binding protein 1)
- Sox4 (SRY (sex determining region Y)-box 4)
- Tsc22d1 (TSC22 domain family, member 1)
